# negative regulation of release of sequestered calcium ion into cytosol

Organism: Canis lupus familiaris
Source: Gene Ontology annotations
Aspect: biological process
Evidence codes: IEA electronic annotation

Any process that stops, prevents, or reduces the frequency, rate or extent of the release into the cytosolic compartment of calcium ions sequestered in the endoplasmic reticulum or mitochondria.

Genes annotated directly (1):
- FKBP1B (FKBP prolyl isomerase 1B): involved in, IEA

Identifier: GO:0051280
Synonyms: down regulation of release of sequestered calcium ion into cytosol; down-regulation of release of sequestered calcium ion into cytosol; downregulation of release of sequestered calcium ion into cytosol; negative regulation of cytosolic release of sequestered calcium ion (Ca2+); negative regulation of cytosolic release of stored calcium ion (Ca2+); negative regulation of release of stored calcium ion (Ca2+) into cytosol
Parent terms: is a regulation of release of sequestered calcium ion into cytosol; is a negative regulation of calcium ion transmembrane transport
Regulates: negatively regulates release of sequestered calcium ion into cytosol
